Organism: Mus musculus
Source: MSigDB 2026.2.Mm, Mammalian Phenotype Ontology

Members (109):
Bub1 Nkd1 Syce1 Atf7ip2 Six5 Papolb Cep250 Sirt1 Spo11 Spink2 Spata22 Ror2 Nhlh2 H3f4 Ddx4 Snai2 Akt1 Guf1 Egr4 Fanca Adrm1 Scaper Hspa4 Fancb Lmna
Ptp4a2 Cdk4 Katnal1 Cep63 Zfp541 Pdcl2 Nxf2 Kiss1r Ppp1cc Rnf17 Ranbp9 Rbp1 Sycp1 Tdrd12 Kash5 M1ap H2ax Spata2 Mov10l1 Oca2 Rnf216 Mcm8 Dazap1 Gtf2a1 Crem
Brd7 Lhcgr Hmga1 Pick1 Cdk2 Hsd17b3 Cga Bcl2l2 Ar Ide Ubb Rad23b Ovol1 Cep131 Bmp8b Arx Wwox Tpst2 Hsf2 Mrnip Map7 Gnrhr Tbpl1 Mybl1 Tasp1
Pum1 Patz1 Shoc1 Limk2 Zc3hc1 Ggt1 Pramel1 Fshb Sycp2 Rec114 Sycp3 Kdm4d Galnt3 Ythdc2 Fshr Hoxa10 Bmi1 Dnaaf3 Tdrd5 Egr1 Ccdc152 Ggnbp2 Fyn Cnbd2 Prokr2
Mdc1 Adra1b Pias2 Nos2 Kpna6 Ehd4 B4galt1 Cnot7 Rnf138

Gene list: MP_ABNORMAL_SEMINIFEROUS_TUBULE_SIZE
alteration in the diameter of the tubules in the testes where spermatogenesis occurs
Exact source: MP:0006307
